Compounds and their targets, DGIdb
Organism: Homo sapiens

DIDODECYL-DIMETHYL-AMMONIUM BROMIDE: AR (DTC)
2-((4-(DIMETHYLAMINO)PHENYL)DIAZENYL)BENZOIC ACID: AR (DTC)
POLIDOCANOL: AR (DTC)
DODECYL-TRIMETHYL-AMMONIUM BROMIDE: AR (DTC)
NARASIN: AR (DTC)
MONATEPIL: AR (DTC)
NSC-747268: AR (DTC)
ALFAXALONE: AR (DTC)
ETHISTERONE: AR (DTC)
ESTRADIOL PHOSPHATE: AR (DTC)
TRIPHENYLBISMUTHINE: AR (DTC)
MILBEMYCIN A4: AR (DTC)
FENOVERINE: AR (DTC)
ESTRADIOL PROPIONATE: AR (DTC)
(2-NITROVINYL)BENZENE: AR (DTC)
MALTOTRIOSE: AR (DTC)
GSK163929: AR (DTC)
EXALAMIDE: AR (DTC)
BIFENOX: AR (DTC)
NONYL 4-HYDROXYBENZOATE: AR (DTC)
DNDI1267127: AR (DTC)
BUNAMIDINE HYDROCHLORIDE: AR (DTC)
BENZOXIQUINE: AR (DTC)
NSC-747260: AR (DTC)
NIMETAZEPAM: AR (DTC)
ZOXAMIDE: AR (DTC)
CHLORMADINONE: AR (DTC)
VINDESINE SULFATE: AR (DTC)
AMDINOCILLIN: AR (DTC)
ANECORTAVE ACETATE: AR (DTC)
DIFLUCORTOLONE 21-VALERATE: AR (DTC)
DIFLOXACIN HYDROCHLORIDE: AR (DTC)
OCTOCRYLENE: AR (DTC)
TIOCONAZOLE: AR (DTC)
TRIMETHYL-TETRADECYL-AMMONIUM CHLORIDE: AR (DTC)
PUROMYCIN HYDROCHLORIDE: AR (DTC)
HEXACONAZOLE: AR (DTC)
PIPERILATE ETHOBROMIDE: AR (DTC)
LOFEPRAMINE HYDROCHLORIDE: AR (DTC)
ZWITTERGENT 3-12: AR (DTC)
